Organism: Sus scrofa
Source: Gene Ontology annotations
Aspect: biological process
Evidence codes: IEA electronic annotation

Genes annotated directly (2):
- EZR (ezrin): involved in, IEA
- VIL1 (villin 1): involved in, IEA

GO term: terminal web assembly
The aggregation, arrangement and bonding together of a set of components to form a terminal web.
Identifier: GO:1902896
Synonyms: terminal web formation
Parent terms: is a cortical actin cytoskeleton organization; is a membraneless organelle assembly
